PPP2CB
Homo sapiens, Harmonizome dataset DEPOD Substrates of Phosphatases

protein phosphatase 2, catalytic subunit, beta isozyme. This gene encodes the phosphatase 2A catalytic subunit. Protein phosphatase 2A is one of the four major Ser/Thr phosphatases, and it is implicated in the negative control of cell growth and division. It consists of a common heteromeric core enzyme, which is composed of a catalytic subunit and a constant regulatory subunit, that associates with a variety of regulatory subunits. This gene encodes a beta isoform of the catalytic subunit. [provided by RefSeq, Mar 2010] (NCBI Entrez Gene Database, 5516)

Link: http://www.koehn.embl.de/depod/showp.php?gene=PPP2CB
Set type: phosphatase
Association: substrate-phosphatase associations from curation of literature and protein informatics databases
Measurement: association by data aggregation

Genes (86):
AKT1 AKT3 ATM AXIN1 BAD BAX BCAR1 BCL2 BMPR2 CAD CAMK1 CAMK2A CAMK2B CAMK2G CAMK4 CARD11 CASP3 CDK1 CDK2 CDK5R1 CDK9 CHEK1 CHEK2 CHUK CREB1
EEF2 ELF1 GAD1 GAD2 GOLGA2 H2AX H3C1 HDAC7 HSPB1 IKBKB IL6ST ITGB1 KRT8 LOC102724652 MAP2K1 MAP2K4 MAP3K7 MAPK1 MAPK14 MAPK8 MAPKAPK2 MAPT MBP MDM2 MYC
NEFH PACS1 PAK1 PLK1 PNCK PPP1R1A PPP1R1B PPP2R5A PRKAA1 PRKACA PRKCA PRKCB PRKCD PRKCI PRKD1 PRKG1 PXN RACGAP1 RAF1 RBL1 RHO RPS6KA1 RPS6KA3 RPS6KB1 SMAD1
SMAD3 SMO SNCA SPHK1 SRC STK3 STK4 TP53 TRAF2 VASP VIM
